Organism: Homo sapiens
Source: Harmonizome dataset DisGeNET Gene-Phenotype Associations
Set type: phenotype
Association: gene-phenotype associations curated from genetic association studies
Measurement: genetic association by data aggregation from genome-wide association and other genetic association studies

Genes (18):
- ABCB1 (ATP binding cassette subfamily B member 1)
- ADRB2 (adrenoceptor beta 2)
- ADRB3 (adrenoceptor beta 3)
- APC (APC regulator of Wnt signaling pathway)
- APOB (apolipoprotein B)
- APOE (apolipoprotein E)
- CETP (cholesteryl ester transfer protein)
- GCG (glucagon)
- IRS1 (insulin receptor substrate 1)
- LDLR (low density lipoprotein receptor)
- LEPR (leptin receptor)
- LIPC (lipase C, hepatic type)
- LMX1B (LIM homeobox transcription factor 1 beta)
- LPL (lipoprotein lipase)
- NEIL1 (nei like DNA glycosylase 1)
- NOS3 (nitric oxide synthase 3)
- PPARA (peroxisome proliferator activated receptor alpha)
- PPARGC1B (PPARG coactivator 1 beta)

Gene set: Lipidemias
Link: https://www.disgenet.org/browser/0/1/0/C1706412
